GO term: extracellularly glycine-gated ion channel activity
Species: Gallus gallus
Database: Gene Ontology annotations
Description: Enables the transmembrane transfer of an ion by a channel that opens when glycine is bound by the channel complex or one of its constituent parts on the extracellular side of the plasma membrane.
Identifier: GO:0016933
Synonyms: extracellular-glycine-gated ion channel activity
Parent terms: is a excitatory extracellular ligand-gated monoatomic ion channel activity
Child terms with annotated genes: extracellularly glycine-gated chloride channel activity (4)
Aspect: molecular function
Evidence codes: IEA electronic annotation

Genes annotated directly (1):
- GLRB (glycine receptor beta): enables, IEA

Further genes annotated to more specific terms (3):
GLRA2, GLRA3, GLRA1
